Organism: Saccharomyces cerevisiae
Source: YeastEnrichr library GO Biological Process 2018
Set type: genes annotated to a Gene Ontology biological process

Genes (9):
- ATG1 (serine/threonine protein kinase ATG1)
- GTR2 (Gtr2p)
- GTR1 (Rag GTPase GTR1)
- SFK1 (Sfk1p)
- IML1 (GTPase-activating protein IML1)
- WHI3 (mRNA-binding protein WHI3)
- PPM1 (leucine carboxy methyltransferase)
- KOG1 (ubiquitin-binding TORC1 subunit KOG1)
- DBF20 (serine/threonine-protein kinase DBF20)

Gene set: regulation of cellular catabolic process (GO:0031329)
